peroxisome membrane biogenesis (GO:0016557)
Mus musculus, miEAA, GO Annotations indirect mature

microRNAs (3):
mmu-miR-301b-3p, mmu-miR-324-3p, mmu-miR-694
